Organism: Homo sapiens
Source: Harmonizome
Gene-disease associations sourced from curated repositories, GWAS catalogues, animal models and the scientific literature

Infection By Polymorphus: CYP2E1
Chronic Neutrophilia: CSF3R, MIP
Facet Joint Degeneration: CALCA, COMP
Malignant Genitourinary Tract Tumor: MLH1, MSH2, MSH6
  The presence of a malignant neoplasm of the genital system. (Human Phenotype Ontology, HP_0006758)
External Hydrocephalus: CSF2, LAMC2
Uric Acid Renal Calculus: HPRT1, PRPS1, SLC22A12, ZNF365
Capillary Malformation Without Arteriovenous Malformation: RASA1, STAMBP
Bilateral Choanal Atresia: CHD7, POLR1A, TXNL4A
Obstructive Emphysema: SERPINA1
Drug-Induced Hyperprolactinemia: PRL
Portal Vein Stenosis: ALB, PVR
Accessory Scrotum: ATRX
Lumbar Radiculopathy: AMH, GCH1, TNF, TSPO
Deficiency Of Hexokinase (Disorder): G6PD, HK1
Secondary Hypercholesterolemia: LRP1, LRP5, LRP6
Esophageal Dysphagia: MEGF10, TSEN2, TSEN34, TSEN54
Embryonal Cell Carcinoma: ERBB2
Growth Retardation, Alopecia, Pseudoanodontia And Optic Atrophy: ANTXR1, MMP2
Aortopulmonary Septal Defect: ACTB
Brca1 Syndrome: BRCA2
Cyst Of Skin: APC
Noise-Induced Temporary Threshold Shift: GSTM1, GSTM2
Secondary Antiphospholipid Syndrome: ENG, HLA-DRB1, PGF, PLG, PTPN22, SERPINE1
Fibrotic Lymphadenopathy: TGFB1, WAS
Anauxetic Dysplasia 2: POP1
Acute Motor Sensory Axonal Neuropathy: MAP2K7, NOD2, TNF
Mevalonic Aciduria: FDFT1, HMGCR, MVK
  OMIM mapping confirmed by DO. [SN]. (Human Disease Ontology, DOID_0050452)
Recurrent Subcortical Infarcts: HTRA1, NOTCH3
Ectopic Spleen: ACVR2B
Solitary Rectal Ulcer Syndrome: CALR, MLH1, TRIM21

Collection: DisGeNET Gene-Disease Associations
